titin Z domain binding
Homo sapiens, Gene Ontology annotations

Binding to a titin Z protein domain, which recognizes and binds to the C-terminal calmodulin-like domain of alpha-actinin-2 (Act-EF34), adopts a helical structure, and binds in a groove formed by the two planes between the helix pairs of Act-EF34.

Identifier: GO:0070080
Synonyms: Z repeat domain binding
Parent terms: is a protein domain specific binding
Aspect: molecular function
Evidence codes: IMP mutant phenotype; IPI physical interaction

Genes annotated directly (2):
- ACTN2 (actinin alpha 2): enables, IPI with TTN PMID:11846417; IMP PMID:25433700
- TCAP (titin-cap): enables, IPI with TTN PMID:11846417
